VD8
Caenorhabditis elegans, WormBase anatomy annotations

Ventral cord motor neuron, innervates ventral body muscles, probably reciprocal inhibitor

Identifier: WBbt:0004597
Parent terms: is a ventral cord neuron; is a VD neuron

Genes expressed here (14):
- ced-10 (Ras-related protein ced-10): WBPaper00005004
- dop-3 (Dopamine receptor 3): WBPaper00060815
- flp-3 (TPLGTMRF-amide): WBPaper00060815
- ina-1 (Integrin alpha ina-1): WBPaper00057276
- kin-20 (Casein kinase I isoform delta): WBPaper00059048
- lin-39 (Homeobox protein lin-39): WBPaper00059042; WBPaper00060123; WBPaper00062521
- lin-41 (Protein lin-41): WBPaper00061922
- mab-5 (Homeobox protein mab-5): WBPaper00060123; WBPaper00062521 | enriched, WBPaper00066550
- npr-1 (Neuropeptide receptor npr-1): WBPaper00005157
- unc-25 (Glutamate decarboxylase;Glutamate decarboxylase 1): WBPaper00003350; WBPaper00003619; WBPaper00050266; 1 more | enriched, WBPaper00061651
- unc-30 (Homeobox domain-containing protein;Homeobox protein unc-30): WBPaper00059042; WBPaper00060123 | enriched, WBPaper00061651
- unc-46 (Lysosome-associated membrane glycoprotein 5): WBPaper00050266; WBPaper00060815 | enriched, WBPaper00061651; WBPaper00066550
- unc-47 (Vesicular GABA transporter): WBPaper00002911; WBPaper00003619; WBPaper00050266 | enriched, WBPaper00061651
- unc-55 (Nuclear hormone receptor unc-55): WBPaper00041941

Genes expressed here: WBPaper00060123 (21):
- ceh-48 (One cut domain family member)
- unc-62 (Homeobox protein unc-62)
- ceh-44 (Homeobox protein cut-like ceh-44)
- ceh-88 (Homeobox domain-containing protein)
- alr-1 (Homeobox ARX homolog alr-1)
- ceh-100 (Homeobox domain-containing protein)
- dve-1 (Homeobox protein dve-1)
- ceh-38 (Homeobox protein ceh-38;One cut domain family member)
- ceh-20 (Homeobox protein ceh-20)
- zag-1 (Zinc finger E-box-binding homeobox protein zag-1)
- nsy-7 (Transcription factor nsy-7)
- ceh-58 (Homeobox domain-containing protein)
- ceh-89 (Homeodomain-only protein)
- ceh-74 (Homeobox domain-containing protein)
- ceh-18 (Homeobox protein ceh-18;POU domain protein)
- ceh-41 (Homeobox domain-containing protein)
- ceh-21 (Homeobox protein ceh-21)
- ceh-82 (Homeobox domain-containing protein)
- ceh-39 (Homeobox protein ceh-39)
- ceh-13 (Homeobox protein ceh-13)
- ceh-30 (Homeobox protein ceh-30)

Genes expressed here: enriched, WBPaper00061651 (65):
aat-3, C06E7.2, C46C2.2, cah-2, cebp-1, chdp-1, ctc-2, ctc-3, D1079.1, E04F6.10, ears-1, eat-6, F21D12.3, F28E10.1, F46A8.13, F54E12.2, F58F9.1, flp-15, glna-3, H14E04.3, hsp-70, ida-1, ilys-4, kcc-2, lntl-1,
M04F3.4, mab-9, madd-4, mua-3, nac-3, nlp-15, nlp-78, nssp-12, nssp-19, nssp-7, pck-1, pfn-1, R05D7.3, rilp-1, rskn-1, smvt-1, snb-1, spi-4, T05H10.1, T13A10.2, tent-5, tpan-1, tsp-7, ttr-39, twk-43,
twk-46, ubq-1, unc-115, unc-18, unc-70, unc-76, Y43F8B.2, Y53F4B.45, Y54E2A.10, Y64G10A.7, Y67D8C.9, zip-2, ZK121.2, ZK380.6, ZK54.3

Genes expressed here: enriched, WBPaper00061651; WBPaper00066550 (5):
- cle-1 (Collagen alpha-1(XVIII) chain;Endostatin domain-containing protein;Fibronectin type-III domain-containing protein)
- F14B8.5 (Prion-like-(Q/N-rich)-domain-bearing protein;Protein kinase domain-containing protein)
- oig-1 (Immunoglobulin domain-containing protein oig-1)
- T20B3.14 (Neuropeptide-Like Protein)
- W07E11.1 (glutamate synthase (NADH))

Genes expressed here: enriched, WBPaper00066550 (60):
F13D12.8, lep-5, F55C12.4, F15G9.1, T13H5.1, arrd-17, AH9.6, nlp-14, B0416.3, lin-45, ser-7, sptf-2, dsh-1, T23F2.3, hot-9, nlp-8, npr-29, lgc-12, W03G11.4, lin-2, Y51H7C.3, nlp-11, F46C5.4, mab-3, F26F12.8,
T19H5.4, K09F6.10, lars-2, zyx-1, T01G6.1, F32B4.5, lect-2, ser-3, T01G1.2, T10B5.4, ptr-6, F36G3.2, tns-1, ZK1320.13, unc-77, gar-1, C08G9.1, C56G2.4, ugtp-1, jac-1, rps-20, H38K22.9, F25B5.3, F18A11.5, 21ur-12572,
F13E9.11, C17H11.1, F47F2.1, fat-1, T19C3.3, spv-1, plp-1, fbxc-53, F43C9.2, hot-6
